Organism: Dictyostelium discoideum
Source: Gene Ontology annotations
Aspect: molecular function
Evidence codes: IBA biological aspect of ancestor; IEA electronic annotation

Genes annotated directly (1):
- coq4 (coenzyme Q biosynthesis protein): enables, IEA; IBA

GO term: 4-hydroxy-3-methoxy-5-polyprenylbenzoate decarboxylase activity
Catalysis of the reaction: a 4-hydroxy-3-methoxy-5-(all-trans-polyprenyl)benzoate + H+ = a 2-methoxy-6-(all-trans-polyprenyl)phenol + CO2.
Identifier: GO:0120539
Parent terms: is a carboxy-lyase activity
